# ROMIDEPSIN

Organism: Homo sapiens
Source: Harmonizome dataset DGIdb Drug Targets 2026
Set type: drug
Association: protein-drug associations by data aggregation and curation
Measurement: association by data aggregation

Genes (19):
- CDKN2D (cyclin dependent kinase inhibitor 2D)
- CTAG1B (cancer/testis antigen 1B)
- HDAC8 (histone deacetylase 8)
- HDAC2 (histone deacetylase 2)
- HDAC3 (histone deacetylase 3)
- HDAC1 (histone deacetylase 1)
- HDAC6 (histone deacetylase 6)
- HDAC7 (histone deacetylase 7)
- HDAC5 (histone deacetylase 5)
- HDAC4 (histone deacetylase 4)
- CDKN1A (cyclin dependent kinase inhibitor 1A)
- HDAC9 (histone deacetylase 9)
- HDAC11 (histone deacetylase 11)
- HDAC10 (histone deacetylase 10)
- BIRC5 (baculoviral IAP repeat containing 5)
- KMT2A (lysine methyltransferase 2A)
- ERBB2 (erb-b2 receptor tyrosine kinase 2)
- BRAF (B-Raf proto-oncogene, serine/threonine kinase)
- ABCB1 (ATP binding cassette subfamily B member 1)

Link: https://dgidb.org/results?searchType=drug&searchTerms=ROMIDEPSIN
